# [methionine synthase] reductase (NADPH) activity

Organism: Drosophila melanogaster
Source: Gene Ontology annotations
Aspect: molecular function
Evidence codes: IEA electronic annotation; ISS sequence or structural similarity

Catalysis of the reaction: [methionine synthase]-cob(II)alamin + NADPH + H+ + S-adenosyl methionine = [methionine synthase]-methylcob(I)alamin + S-adenosylhomocysteine + NADP+.

Genes annotated directly (1):
- CG14882 (uncharacterized protein): enables, IEA; ISS

Identifier: GO:0030586
Synonyms: [methionine synthase]-cobalamin methyltransferase (cob(II)alamin reducing) activity
Parent terms: is a oxidoreductase activity, acting on metal ions, NAD or NADP as acceptor
